Gene set: PMC9214237-DataSheet1.xlsx-TableS7-Table-S7 Differential Expression Genes DEGs Between clusterA And clusterB In TCGA-LUAD Datasets 489 Up-Regulated And 155 Down-Regulated
Species: Homo sapiens
Database: Enrichr library Rummagene signatures
Study: PMC9214237
Set type: gene sets mined from supplementary tables of open-access papers
Resource: https://rummagene.com/

Labelled up (403):
A1CF, ADGRG7, ADH7, ADIPOQ, AGMO, AGXT, AKAP14, AKR1C1, AKR1C2, AKR1C3, AKR1C4, ALOX15, ALPG, ALPI, ALPP, ALX1, AMBP, ANKUB1, APOA2, APOBEC4, APOF, AQP1, ASB11, ASB4, ASCL1,
ATP4A, B3GALT1, B3GALT5, BMP7, BPIFB2, BPIFB4, BRDT, CA6, CALB1, CALCA, CALHM4, CALML5, CALN1, CAMK2B, CAPSL, CASR, CBLIF, CBLN2, CCDC190, CCDC92B, CD177, CD207, CDH12, CDH16, CDH2,
CDH20, CDH7, CEACAM18, CEACAM21, CEL, CER1, CERS3, CFAP161, CFAP299, CGB1, CGB2, CGB3, CGB5, CGB7, CGB8, CHAT, CHGA, CHI3L1, CHP2, CHRNB2, CHST9, CIDEC, CLCA2, CLDN8, CLVS2,
CNTNAP2, COX8C, CPB1, CPLX2, CPPED1, CRP, CSMD3, CTCFL, CTNND2, CWH43, CYP2A13, CYP2A6, CYP2A7, DCAF4, DCAF4L1, DCAF4L2, DDC, DEFA5, DEFB4A, DEFB4B, DIRAS2, DKK4, DLK1, DLL3, DLX2,
DMBT1, DPYSL5, DRGX, DSCAM, DSG3, ELANE, ELAVL2, ELOVL2, EMILIN3, EPHA5, EPHA6, EPHA7, EVX2, FAM216B, FCGBP, FER1L6, FGF21, FGF3, FGF4, FMR1NB, FOXN4, FRMPD2, FRMPD2B, FRRS1L, G6PC1,
GABRA1, GABRA2, GABRA4, GABRP, GC, GJB4, GKN1, GLB1L3, GNAT1, GNG4, GPR12, GRIK5, GRIN2B, GSTA1, GSTA2, GSTA3, GSTA5, HAO1, HBE1, HBQ1, HCN1, HEPACAM2, HHATL, HMX2, HMX3,
HOXB1, HOXB9, HOXD11, HOXD12, HOXD13, HSD3B1, HSD3B2, HTR3A, INHA, INHBE, INSM1, IRS4, ISL1, ISX, KCNH3, KCNJ12, KCNJ18, KCNJ3, KCNK10, KCNQ2, KCNV1, KIF19, KIF5C, KLK1, KLK12,
KLK13, KLK14, KLK15, KLK5, KLK6, KNCN, KRT20, KRT23, KRT77, KRTAP5-10, KRTAP5-2, KRTAP5-5, KRTAP5-7, L1CAM, LCN15, LGI1, LHB, LHX3, LIN28B, LINGO2, LMX1A, LRRC18, LRRTM3, LYZL1, LYZL2,
MAFA, MAGEC2, MGAT4C, MIA, MMP10, MMP13, MORC1, MORN5, MS4A15, MS4A8, MTMR7, MTTP, MUCL3, MYBPC1, MYBPH, MYT1, NCAM1, NDST4, NEUROD1, NEUROD4, NKAIN2, NKX2-5, NLGN1, NLRP5, NMUR2,
NOL4, NPC1L1, NPPB, NR0B1, NR1H4, NRCAM, NRGN, NRSN1, NRXN1, NSG2, NT5C1A, NTS, NTSR1, NWD2, NXPH4, OR4C6, OR51B4, PANX3, PAQR9, PAX9, PCSK1, PCYT1B, PDCL2, PIWIL1, PNMA6E,
PNMA6F, PPM1E, PPP1R1A, PPP1R3A, PPP1R42, PRB1, PRB2, PRB3, PRB4, PRH1, PRH2, PRL, PRODH2, PSCA, PTH2R, PTHLH, RAB3B, RAET1E, RAET1G, RAET1L, RALYL, RBMX, RBP3, REG1A, REG1B,
REG4, RET, RFX4, RIMS2, RNF182, ROPN1L, RPE65, RPTN, RTL1, S100A7, S100A7A, S100A7P3, SBK2, SCG3, SCGB3A1, SCGB3A2, SCGN, SCN3A, SELENOV, SEPTIN14, SERPINA10, SERPINA11, SERPINA5, SERPINA6, SERPINB13,
SERPINB3, SERPINB4, SERPIND1, SHISA3, SHISA9, SHISAL2B, SKOR2, SLC10A2, SLC18A3, SLC25A21, SLC28A2, SLC30A10, SLC30A8, SLC38A3, SLC38A8, SLC4A10, SLC6A15, SLC6A5, SLC9A4, SLITRK1, SLURP1, SNTG1, SORCS3, SOX1, SOX11,
SPAG11A, SPAG11B, SPATA16, SPATS1, SPINK13, SPINK4, SPINK5, SPRR2A, SPRR2B, SPRR2D, SPRR2E, SPRR2F, SPRR2G, SRRM4, STOML3, STXBP5L, SULT2A1, SUN3, SUSD2, SV2A, SYNPR, SYT1, SYT4, TACR3, TAGLN3,
TBX10, TBX18, TEKT1, TEX13B, TEX15, TEX48, TF, TFAP2B, TFF2, TMEM130, TMEM179, TMEM196, TMEM210, TMEM229A, TMEM74, TMSB15A, TPH2, TTC29, TUBB2B, TUNAR, UBE2U, UGT1A10, UGT1A7, UGT1A8, UGT1A9,
UGT2A1, UGT2A3, UGT2B10, UGT2B11, UGT2B15, UGT2B17, UGT2B28, UGT2B4, UGT2B7, UGT3A1, UGT3A2, UPK1B, VAX1, VGF, VIL1, VSTM2A, VTN, WDR87, WFDC5, WNT16, XKR7, ZBBX, ZBTB8B, ZDHHC22, ZIC1,
ZIC4, ZMAT4, ZNF488
